NKX2-4 (NK2 homeobox 4)
Homo sapiens, ChEA3 tissue library, hematopoietic

Content: genes co-expressed with the factor in samples of this tissue

Co-expressed genes (300):
FSTL5, SSR3, MTCO1P42, PCSK9, MAGEA4, CD24, CDKN2A, GMPS, CERS1, RP11-471G13.5, SPINT2, COL18A1, SOX21, YIF1B, RP11-760D2.10, APOE, CTC-457E21.5, CDC20, SCGN, INPP5J, GABRQ, FAM43B, MAGEA2, SLC35D3, TENT5D,
SUN5, CYP2A13, C10orf120, RP11-19H6.1, AARS1P1, COL25A1, RP11-296L22.7, TRAPPC2P7, RP11-1299A16.1, FAM170A, SLC6A8, FBXO47, RP11-157B13.13, RP11-157B13.3, USP9YP26, DEFB126, RP11-11N6.1, SFRP5, PARPBP, OR6C69P, CTD-2060F24.1, RP11-497J7.4, RP11-371E8.2, DNAJC6, KRT18P7,
FAM90A28P, PSMD8, PPP1R14A, FAM171A1, CDC20P1, TIE1, CKB, DST, AC006548.26, AK3P4, UBA2, AC006499.7, UBE2SP2, VCY, VCY1B, TRMT112P4, GATAD2A, NANOGNBP2, RBM42, IFNA14, ROBO2, RBMY2QP, GLO1, GPI, ADCY10,
PRELID3BP3, TRIM15, COX17P1, AC011043.2, AC011841.1, OR6C68, SLC33A1, RP11-967K21.2, SELENOV, PSMG1, RP11-355I22.8, GJA5, UGT2B29P, OR4L1, ICAM5, MAGEA6, NXNL1, MAGEA2B, DUSP9, MIX23P2, KRT18P55, FKBP1AP2, CNN2P8, MAGEA12, SLC6A21P,
LIPK, PABPC1, FAM131C, OR4N5, EIF3K, HNRNPDLP1, SPTBN2, MASP2, IL17A, ATG3P1, PTPRF, SP9, TGIF2LY, COL2A1, ME1, RNF148, CSPG5, KLRG2, ARB2BP, RBM22P3, MAFA, MROH2A, ZMAT4, PTGER3, BTBD1,
ST8SIA6, MAGEA3, LL22NC03-123E1.5, PLA2G3, AC007919.18, RPL23AP80, RPL4, GSTM3P1, DKC1, CHERP, GOLGA2P9, CTD-2230M5.3, ARHGAP39, RPS26P5, COX6B1P4, HEPH, NET1, RESP18, CYP4F34P, GULOP, ASPNAT, RP11-160H12.3, YBX1, LINGO1, RP11-536P16.5,
RP11-240E2.2, GGN, AP4E1, GPC4, AQP7P3, SYPL2, MYH4, TRBV6-2, RP11-317P15.6, NR2F6, CA8, TUBB2B, SFTPA2, TPX2, DLX1, TOMM40, NTN3, RPL17P35, HMGN1, OR2H2, RP11-98E6.1, EFCAB13, RP13-395E19.2, IFNA7, CTD-2233C11.3,
RAB10, PACSIN3, ANKRD63, RYR1, ERICH2, SEC11A, LEPR, OR4A13P, SLC4A11, PRPF19P1, TLNRD1, PTP4A3, KRT8P2, COX4I2, CTC-498M16.3, NBEAL1, GRIN2D, NMB, SERBP1, AC093724.2, DEFB4B, RAB6B, CTD-2571E19.3, KIF2C, TOMM20,
CTD-2011G17.1, RAVER1, UNC93B3, GPRC5B, GDF1, OR8J1, BASP1P1, RP11-31A23.1, CRB3P1, RBPMS2, KCNK6, AC004062.2, TRAPPC13P1, RP11-231I13.2, FASN, OR2A5, FOXO6, C20orf173, OR13D2P, EIF4A1P1, RP11-496I2.7, SIGLEC30P, CAPNS1P1, RP11-746P2.3, STRA8,
RP11-448N11.3, GABRE, PSMA6P3, MTND4LP11, UBE2SP1, KCNK1, AC063979.1, RPL26P20, PLAAT1, MTATP6P21, RP11-232D9.2, RP11-76N22.1, RP11-1348G14.7, RP11-323C15.1, AC084121.14, OR5D15P, KMT2B, PODXL2, SNX18P24, RP1-223D17.1, CAPNS1, COX5BP3, LAPTM4B, RBMY2OP, OR2B3,
OR4T1P, TRAV8-6, AC099799.1, AC002486.2, UBE2S, DNAJC19P8, RP13-13A3.1, RP11-131M6.3, IGHV3-57, LRFN4, OR6S1, AC108032.1, C2CD4C, SOX2, TM4SF5, RP11-248C1.4, RP11-166N6.1, UQCRFS1P1, SOX14, SCD, FGFR3, POU5F1, OTX2, RP13-266I11.1, EIF4G1,
FRG2JP, OR10T2, HNRNPA1P72, MTA1, ODC1, SOSTDC1, CAMK1, RP11-274B18.3, ELOVL2, AC109344.1, CSAG3, CTA-298G8.2, HAUS6P3, SRPX2, SLC19A1, FABP6, CLUH, AKR1B1P7, GRAMD4P4, RP11-269G24.7, OR2T11, P2RY10BP, MYH11, MYC, RP11-94P11.3
